microRNA set: somite development (GO:0061053)
Species: Homo sapiens
Database: miEAA, GO Annotations indirect mature

microRNAs (211):
hsa-let-7a-5p, hsa-miR-106b-5p, hsa-miR-1200, hsa-miR-1207-5p, hsa-miR-1224-5p, hsa-miR-122b-3p, hsa-miR-1249-3p, hsa-miR-1252-3p, hsa-miR-125b-5p, hsa-miR-1271-3p, hsa-miR-128-3p, hsa-miR-1285-3p, hsa-miR-1292-3p, hsa-miR-136-3p, hsa-miR-139-3p, hsa-miR-145-5p, hsa-miR-1468-3p, hsa-miR-1471, hsa-miR-147a, hsa-miR-148b-3p, hsa-miR-150-5p, hsa-miR-17-3p, hsa-miR-1913, hsa-miR-193b-3p, hsa-miR-197-3p,
hsa-miR-19a-3p, hsa-miR-19b-3p, hsa-miR-203a-5p, hsa-miR-20a-3p, hsa-miR-21-3p, hsa-miR-212-3p, hsa-miR-215-3p, hsa-miR-218-5p, hsa-miR-221-3p, hsa-miR-223-5p, hsa-miR-25-3p, hsa-miR-2681-5p, hsa-miR-297, hsa-miR-3117-3p, hsa-miR-3140-5p, hsa-miR-3150b-3p, hsa-miR-3160-3p, hsa-miR-3169, hsa-miR-3187-5p, hsa-miR-3191-5p, hsa-miR-32-5p, hsa-miR-320e, hsa-miR-324-3p, hsa-miR-324-5p, hsa-miR-326,
hsa-miR-329-3p, hsa-miR-330-5p, hsa-miR-331-3p, hsa-miR-335-5p, hsa-miR-338-3p, hsa-miR-339-5p, hsa-miR-34b-3p, hsa-miR-3614-5p, hsa-miR-362-3p, hsa-miR-363-3p, hsa-miR-3662, hsa-miR-367-3p, hsa-miR-3689d, hsa-miR-3713, hsa-miR-371a-5p, hsa-miR-371b-5p, hsa-miR-372-5p, hsa-miR-373-5p, hsa-miR-376a-5p, hsa-miR-377-5p, hsa-miR-378a-5p, hsa-miR-378g, hsa-miR-378j, hsa-miR-3915, hsa-miR-424-5p,
hsa-miR-4252, hsa-miR-4270, hsa-miR-431-5p, hsa-miR-4313, hsa-miR-4433b-3p, hsa-miR-4441, hsa-miR-4452, hsa-miR-4455, hsa-miR-4486, hsa-miR-4487, hsa-miR-449b-3p, hsa-miR-4528, hsa-miR-4530, hsa-miR-455-3p, hsa-miR-455-5p, hsa-miR-4640-5p, hsa-miR-4649-5p, hsa-miR-4680-3p, hsa-miR-4689, hsa-miR-4691-3p, hsa-miR-4698, hsa-miR-4711-3p, hsa-miR-4714-3p, hsa-miR-4726-5p, hsa-miR-4759,
hsa-miR-4760-5p, hsa-miR-4763-3p, hsa-miR-4764-5p, hsa-miR-4768-3p, hsa-miR-4781-3p, hsa-miR-4782-5p, hsa-miR-4784, hsa-miR-4793-3p, hsa-miR-4999-3p, hsa-miR-500b-3p, hsa-miR-505-3p, hsa-miR-506-5p, hsa-miR-508-5p, hsa-miR-5189-5p, hsa-miR-518c-5p, hsa-miR-526b-5p, hsa-miR-539-5p, hsa-miR-548a-5p, hsa-miR-548ab, hsa-miR-548ad-5p, hsa-miR-548ae-5p, hsa-miR-548ag, hsa-miR-548aj-5p, hsa-miR-548ak, hsa-miR-548am-5p,
hsa-miR-548ap-5p, hsa-miR-548aq-5p, hsa-miR-548ar-5p, hsa-miR-548as-5p, hsa-miR-548au-5p, hsa-miR-548aw, hsa-miR-548ay-5p, hsa-miR-548az-5p, hsa-miR-548b-5p, hsa-miR-548bb-5p, hsa-miR-548c-3p, hsa-miR-548c-5p, hsa-miR-548d-5p, hsa-miR-548f-5p, hsa-miR-548g-5p, hsa-miR-548h-5p, hsa-miR-548i, hsa-miR-548j-5p, hsa-miR-548o-5p, hsa-miR-548q, hsa-miR-548t-5p, hsa-miR-548w, hsa-miR-548x-5p, hsa-miR-548y, hsa-miR-550a-3-5p,
hsa-miR-550a-5p, hsa-miR-550b-2-5p, hsa-miR-558, hsa-miR-559, hsa-miR-561-3p, hsa-miR-567, hsa-miR-5706, hsa-miR-574-5p, hsa-miR-593-3p, hsa-miR-595, hsa-miR-6086, hsa-miR-612, hsa-miR-616-3p, hsa-miR-616-5p, hsa-miR-649, hsa-miR-6499-3p, hsa-miR-6500-3p, hsa-miR-6508-3p, hsa-miR-6512-3p, hsa-miR-6516-5p, hsa-miR-661, hsa-miR-665, hsa-miR-6720-5p, hsa-miR-6729-5p, hsa-miR-6754-5p,
hsa-miR-6760-3p, hsa-miR-6764-3p, hsa-miR-6778-3p, hsa-miR-6808-5p, hsa-miR-6814-5p, hsa-miR-6818-5p, hsa-miR-6824-3p, hsa-miR-6839-5p, hsa-miR-6840-3p, hsa-miR-6851-5p, hsa-miR-6858-5p, hsa-miR-6860, hsa-miR-6867-5p, hsa-miR-6882-3p, hsa-miR-6887-3p, hsa-miR-6893-5p, hsa-miR-6894-5p, hsa-miR-7108-3p, hsa-miR-7154-3p, hsa-miR-744-5p, hsa-miR-765, hsa-miR-766-3p, hsa-miR-766-5p, hsa-miR-7703, hsa-miR-7844-5p,
hsa-miR-7847-3p, hsa-miR-7854-3p, hsa-miR-8061, hsa-miR-8083, hsa-miR-8485, hsa-miR-877-5p, hsa-miR-9-5p, hsa-miR-92a-3p, hsa-miR-92b-3p, hsa-miR-939-3p, hsa-miR-940
